Organism: Candida albicans SC5314
Source: Gene Ontology annotations
Aspect: biological process
Evidence codes: IPI physical interaction

Genes annotated directly (1):
- ACT1 (actin): acts upstream of or within, IPI with CGD:CAL0000048, CGD:CAL0002580 PMID:19943905

GO term: regulation of adenylate cyclase activity
Any process that modulates the frequency, rate or extent of adenylate cyclase activity.
Identifier: GO:0045761
Synonyms: regulation of adenylyl cyclase activity
Parent terms: is a regulation of catalytic activity
